Organism: Rattus norvegicus
Source: Gene Ontology annotations
Aspect: biological process
Evidence codes: IEA electronic annotation; ISO sequence orthology

Genes annotated directly (1):
- Traf2 (Tnf receptor-associated factor 2): involved in, IEA; ISO

GO term: TORC2 complex disassembly
The disaggregation of a TORC2 complex into its constituent components.
Identifier: GO:1905670
Synonyms: rapamycin and nutrient-insensitive TOR complex disassembly; TOR complex 2 disassembly; TORC 2 complex disassembly; TORC2 disassembly
Parent terms: is a protein-containing complex disassembly
